# PMC3915133-bjc2013774x8.xls-Tabelle S5-Supplementary Table S5 Genes With Common Up- Or Downregulation FC 2 0 In

Organism: Homo sapiens
Source: Enrichr library Rummagene signatures
Set type: gene sets mined from supplementary tables of open-access papers
Resource: https://rummagene.com/

Labelled up (45):
- AARS1 (alanyl-tRNA synthetase 1)
- ACTA2 (actin alpha 2, smooth muscle)
- ADAMTS12 (ADAM metallopeptidase with thrombospondin type 1 motif 12)
- ADHFE1 (alcohol dehydrogenase iron containing 1)
- AMIGO2 (adhesion molecule with Ig like domain 2)
- ARHGEF6 (Rac/Cdc42 guanine nucleotide exchange factor 6)
- ARRDC4 (arrestin domain containing 4)
- ASNS (asparagine synthetase (glutamine-hydrolyzing))
- CAMK1D (calcium/calmodulin dependent protein kinase ID)
- CBX5 (chromobox 5)
- CDH11 (cadherin 11)
- CDH3 (cadherin 3)
- CDKL2 (cyclin dependent kinase like 2)
- CLGN (calmegin)
- CLYBL (citramalyl-CoA lyase)
- CNIH3 (cornichon family AMPA receptor auxiliary protein 3)
- CNTN1 (contactin 1)
- COL8A1 (collagen type VIII alpha 1 chain)
- COMT (catechol-O-methyltransferase)
- CPE (carboxypeptidase E)
- DENND2A (DENN domain containing 2A)
- DET1 (DET1 partner of COP1 E3 ubiquitin ligase)
- DNAAF9 (dynein axonemal assembly factor 9)
- DOK6 (docking protein 6)
- DPYSL2 (dihydropyrimidinase like 2)
- DYSF (dysferlin)
- EDIL3 (EGF like and discoidin domains 3)
- EFHC1 (EF-hand domain containing 1)
- EPAS1 (endothelial PAS domain protein 1)
- EPB41L4A (erythrocyte membrane protein band 4.1 like 4A)
- FADS2 (fatty acid desaturase 2)
- FKBP7 (FKBP prolyl isomerase 7)
- FN1 (fibronectin 1)
- FRAS1 (Fraser extracellular matrix complex subunit 1)
- GAS6 (growth arrest specific 6)
- GFRA1 (GDNF family receptor alpha 1)
- GLT8D2 (glycosyltransferase 8 domain containing 2)
- GPAM (glycerol-3-phosphate acyltransferase, mitochondrial)
- GRAMD2B (GRAM domain containing 2B)
- GSN (gelsolin)
- LRATD2 (LRAT domain containing 2)
- NIBAN1 (niban apoptosis regulator 1)
- PIEZO2 (piezo type mechanosensitive ion channel component 2)
- TMEM255B (transmembrane protein 255B)
- VPS35L (VPS35 endosomal protein sorting factor like)

Study: PMC3915133
